Organism: Candidozyma auris
Source: Gene Ontology annotations
Aspect: cellular component
Evidence codes: IEA electronic annotation

Genes annotated directly: located in, IEA (4):
B9J08_002253, B9J08_003915, B9J08_001453, B9J08_003876

GO term: nuclear exosome focus
An nuclear body involved in nuclear mRNA surveilllance. Contains at least Mmi1, or an ortholog of it, and the nuclear exosome.
Identifier: GO:1990251
Synonyms: Mmi1 nuclear focus
Parent terms: is a nuclear body
